# phytochelatin 2 import into vacuole

Organism: Aspergillus nidulans FGSC A4
Source: Gene Ontology annotations
Aspect: biological process
Evidence codes: IEA electronic annotation

The directed movement of phytochelatin 2 (PC2) into the vacuole. Phytochelatin 2 is a glutathione-related peptide composed of (gamma-Glu-Cys)n-Gly where n=2, and where the Glu and Cys residues are linked through a gamma-carboxylamide bond.

Genes annotated directly (1):
- hmt1 (protein HMT1): involved in, IEA

Identifier: GO:0036246
Synonyms: PC2 import into vacuole
Parent terms: is a oligopeptide transmembrane transport; is a phytochelatin import into vacuole
